Organism: Homo sapiens
Source: ChEA3 tissue library, osteoblast
Content: genes co-expressed with the factor in samples of this tissue

Co-expressed genes (300):
TBC1D32 TRAPPC3L BAZ2B CYP46A1 PRDM5 ZNF780A ZNF844 ZNF426 IRAK1BP1 ANKAR ACSM3 SHPRH TEX35 ICA1L STXBP4 SPATA6L CYP20A1 ADGB EPC1 ANGEL2 ZNF652 AGO3 CCDC169 FBXO25 ZNF264
EFCAB6 SBF2 RP11-33B1.1 PALS2 RPS4XP5 GDAP2 PHF3 TIGD1 RP11-484L7.2 ZBTB37 DENND2C ZNF717 FCRL5 ACSM2B RP11-453N18.1 RB1CC1 CEP162 SLC24A2 ZNF480 TSPAN19 NOTCH2NLA DDHD1 LHFPL5 KIAA0825 SLC22A25
ZNF546 AP002962.1 ZNF254 PURA BSPRY FMO5 PTPN4 DNAH7 POU5F2 TCP11L2 GTF2IP7 ZNF638 RP11-551L14.4 ITPRID1 ZNF37A B4GALNT2 LECT2 DNAH14 MDM4 RP11-437B10.1 DELEC1 ASPA CCDC66 SNX13 SCAI
HIPK3 TTC34 SERPINA10 ZNF268 AC092881.1 ZBTB20 DNAI4 CLLU1 GCSAML ARHGAP12 TECRL AC000367.1 ZNF571 PCCA MAPK9 TDRD3 ZNF141 GXYLT2 C6orf163 RP11-1023L17.1 SMAD2 ADAM32 ARIH1 RP11-226E21.4 SPATA7
CIBAR1 ANGPTL3 BMPR1A AP3B2 ZBP1 RP11-646I6.3 ZDHHC15 RIMKLBP2 ARL5A BICC1 ZNF250 CPLANE1 DYNAP PIGB INPP5B SPATA17 ZNF557 HECA RGSL1 ZNF808 ELK4 PPP1R2 CLN5 FAM151B RP11-749H20.3
VNN3P DSE ICE2 NFX1 ANKRD20A19P ARHGAP15 CFAP69 AP004289.1 PPEF2 H3C11 INMT AP000769.1 ZYG11B ATF2 NRSN1 LIN7C BRWD1 PLLP MS4A6A DMXL1 ZNF442 CCDC171 XRN1 H3C2 KANSL1L
RAB33B TEX9 ZNF451 JMY ANKRD44 ANKRD36 PCM1 EFCAB5 MPPED2 SLC1A6 ZNF121 WFDC11 ZFP14 BLTP1 ZNF814 MTERF1 ATM ZNF347 CCDC83 ANKRD36C VPS13B PHC3 H2AC12 FBXW7 ZNF562
ERVW-1 H4C11 SHOC1 H3C3 SFT2D2 VPS13C MBD5 GGNBP1 SLC25A51 H4C3 BEND6 LRIG2 ZNF765 N4BP2 AL138479.3 USP15 INTS6 CA1 RP11-9J18.1 FBXO15 ZBED6 ATL3 H2AC17 RP11-8L18.2 CCDC144BP
ZNF573 ZNF333 TMC2 APLF CTNNB1 MPV17L MKRN5P ABO ZNF490 TBL1XR1 MIER1 BMP2KL ZNF471 TULP4 ZNF484 PKD2L2 NUDT3 CREBRF RBMS3 PTEN ZNF91 H3C1 CD6 ANKRD36B H2BC3
ZNF570 SETX ZNF529 RP11-157K17.5 FAM135A TRPM7 ZNF543 DUTP7 FAM76A NXNL2 CIAO2AP1 NFATC3 USP8 GPR83 ACAP2 IL7 H1-4 H2AC14 VMA21 DIP2C-AS1 ZNF595 RAP2A PATE4 ZNF563 FBXL20
RP11-320P11.1 EYA1 TAS2R30 RP1-27C22.1 RPS15AP6 DST KCNIP4 HMGB1P23 FBXL4 MRPS30 H2BC7 CLEC4E TOR1AIP2 AGO1 GLRA3 EML6 UGT1A1 H2AC13 PLCG2 ZNF660 H4C6 IFT88 RASGEF1B CPN2 GPR137C
ANKRD30BL H1-5 SMG1P3 CAPS2 APOL6 PIAS2 RIMBP3C TRAPPC8 RP11-386I23.1 MEGF11 H2AC21 H2AC8 EYS DIPK2B AC069063.2 SPG11 RP11-322D14.1 RP11-176H8.1 HLA-DPB2 SLCO4C1 RP11-384L8.2 SLC25A47P1 TRIM33 EIF4E2P1 RP11-578F21.1

Transcription factor: ZNF280D (zinc finger protein 280D)
